microRNA set: MVB12B
Species: Homo sapiens
Database: miEAA, miRTarBase mature

microRNAs (23):
- hsa-miR-1224-3p
- hsa-miR-2355-3p
- hsa-miR-329-3p
- hsa-miR-362-3p
- hsa-miR-3909
- hsa-miR-3941
- hsa-miR-4269
- hsa-miR-4330
- hsa-miR-4789-3p
- hsa-miR-4789-5p
- hsa-miR-500b-3p
- hsa-miR-5582-5p
- hsa-miR-5589-3p
- hsa-miR-603
- hsa-miR-6715b-5p
- hsa-miR-676-3p
- hsa-miR-6768-5p
- hsa-miR-6784-3p
- hsa-miR-6800-3p
- hsa-miR-6852-3p
- hsa-miR-6862-3p
- hsa-miR-8485
- hsa-miR-877-3p
